Elevated expression in Stromal cells (cell type group) (part 2 of 2)
Homo sapiens, Human Protein Atlas

Genes, continued:
- CSRP3: (group enriched, 110.1 nCPM)
- SEMA3D: (cell type enhanced, 190.4 nCPM)
- COL7A1: (cell type enhanced, 46.8 nCPM)
- AMOTL1: (cell type enhanced, 830.7 nCPM)
- DCN: (cell type enhanced, 6126.8 nCPM)
- OLFML1: (cell type enhanced, 37.4 nCPM)
- APOBEC2: (group enriched, 159.1 nCPM)
- IGF2: (group enriched, 304.6 nCPM)
- FKBP7: (cell type enhanced, 168.2 nCPM)
- CILP: (group enriched, 330.4 nCPM)
- CASQ1: (group enriched, 47.6 nCPM)
- CPT1C: (cell type enhanced, 45.4 nCPM)
- MYH8 (myosin heavy chain 8): (group enriched, 53.0 nCPM)
- PPP2R3B: (cell type enhanced, 32.6 nCPM)
- KLHL30: (group enriched, 23.1 nCPM)
- PIANP (PILR alpha associated neural protein): (cell type enhanced, 13.2 nCPM)
- HOXA11: (cell type enriched, 97.2 nCPM)
- PCDHB11 (protocadherin beta 11): (cell type enhanced, 8.2 nCPM)
- MAMDC2: (cell type enhanced, 129.7 nCPM)
- SLC44A5: (cell type enhanced, 284.2 nCPM)
- LEFTY2 (left-right determination factor 2): (cell type enhanced, 1.7 nCPM)
- FHL3: (cell type enhanced, 174.0 nCPM)
- TRIM32: (cell type enhanced, 35.4 nCPM)
- NPTX2: (cell type enhanced, 304.2 nCPM)
- SYNC (syncoilin, intermediate filament protein): (cell type enhanced, 157.7 nCPM)
- SMOC2: (cell type enhanced, 1219.1 nCPM)
- NHLH2: (cell type enhanced, 19.0 nCPM)
- FOXD3: (cell type enhanced, 17.7 nCPM)
- GLI1: (group enriched, 53.8 nCPM)
- FBLN1: (cell type enhanced, 1116.5 nCPM)
- SBK3: (cell type enhanced, 1.4 nCPM)
- FKBP10: (cell type enhanced, 244.2 nCPM)
- KLHDC8A: (cell type enhanced, 199.7 nCPM)
- TMEM200B: (cell type enhanced, 15.2 nCPM)
- LRRC2: (cell type enhanced, 176.8 nCPM)
- TNNT3: (cell type enriched, 4499.0 nCPM)
- PCARE: (cell type enhanced, 27.2 nCPM)
- GASK1A: (cell type enhanced, 43.6 nCPM)
- USP13: (cell type enhanced, 106.1 nCPM)
- SHISAL1: (cell type enhanced, 18.1 nCPM)
- FZD2: (cell type enhanced, 35.1 nCPM)
- TCAP: (cell type enriched, 2592.8 nCPM)
- PRICKLE1 (prickle planar cell polarity protein 1): (cell type enhanced, 297.2 nCPM)
- YBX3: (cell type enhanced, 4539.8 nCPM)
- XIRP1: (group enriched, 106.1 nCPM)
- ZFP36: (cell type enhanced, 4942.2 nCPM)
- NLGN4X: (cell type enhanced, 383.0 nCPM)
- TRIM72: (group enriched, 263.8 nCPM)
- RRAS (RAS related): (cell type enhanced, 243.1 nCPM)
- TTN: (group enriched, 20489.6 nCPM)
- ASB5: (cell type enhanced, 376.6 nCPM)
- PRKAG3: (group enriched, 29.9 nCPM)
- NMUR1: (cell type enhanced, 10.3 nCPM)
- CRISPLD2 (cysteine rich secretory protein LCCL domain containing 2): (cell type enhanced, 673.0 nCPM)
- PRR16: (cell type enhanced, 376.6 nCPM)
- MYH2: (group enriched, 1975.5 nCPM)
- WT1 (WT1 transcription factor): (cell type enhanced, 173.9 nCPM)
- ADPRHL1: (group enriched, 403.8 nCPM)
- ENSG00000251569: (cell type enhanced, 9.5 nCPM)
- CHRNG: (group enriched, 23.1 nCPM)
- PDLIM7: (cell type enhanced, 379.9 nCPM)
- CORO6: (group enriched, 134.6 nCPM)
- MAP3K20: (cell type enhanced, 683.9 nCPM)
- PAPLN: (cell type enhanced, 119.5 nCPM)
- AEBP1: (cell type enhanced, 560.3 nCPM)
- JAZF1: (cell type enhanced, 1267.1 nCPM)
- CA3: (group enriched, 908.2 nCPM)
- FIBIN: (cell type enhanced, 37.4 nCPM)
- TMEM45A: (cell type enhanced, 704.2 nCPM)
- ZEB1: (cell type enhanced, 1976.0 nCPM)
- SULT1C4: (cell type enhanced, 48.1 nCPM)
- CCDC102A: (cell type enhanced, 32.6 nCPM)
- KCNMB1: (cell type enhanced, 343.8 nCPM)
- MMP14: (cell type enhanced, 198.3 nCPM)
- IGFBP6: (cell type enhanced, 1549.6 nCPM)
- GLT8D2: (cell type enhanced, 93.6 nCPM)
- ZFPM2: (cell type enhanced, 1366.4 nCPM)
- VGLL2: (group enriched, 21.8 nCPM)
- MINAR2: (cell type enhanced, 3.6 nCPM)
- MLIP: (group enriched, 4190.4 nCPM)
- PRKCG: (cell type enhanced, 74.0 nCPM)
- KLHL40: (cell type enriched, 130.5 nCPM)
- CDH11 (cadherin 11): (cell type enhanced, 370.7 nCPM)
- MYO18B: (group enriched, 333.1 nCPM)
- UBAC1: (cell type enhanced, 407.9 nCPM)
- JPH1: (cell type enhanced, 191.7 nCPM)
- MPV17L (MPV17 mitochondrial inner membrane protein like): (cell type enhanced, 2.7 nCPM)
- WNT4: (cell type enhanced, 63.5 nCPM)
- CDH22: (cell type enhanced, 54.4 nCPM)
- PTGDS: (cell type enhanced, 43551.7 nCPM)
- APCDD1: (cell type enhanced, 475.0 nCPM)
- ADAM23: (cell type enhanced, 172.7 nCPM)
- CRIPTO: (cell type enhanced, 5.6 nCPM)
- RBP1: (cell type enhanced, 2163.7 nCPM)
- PM20D2: (cell type enhanced, 240.7 nCPM)
- TP63: (cell type enhanced, 1309.3 nCPM)
- TNS1: (cell type enhanced, 855.9 nCPM)
- FBN1: (cell type enhanced, 574.9 nCPM)
- CYP26B1: (group enriched, 235.8 nCPM)
- SCN1B: (cell type enhanced, 99.3 nCPM)
- LCNL1: (cell type enhanced, 159.7 nCPM)
- CD300LG: (cell type enhanced, 29.2 nCPM)
- CBLN4: (group enriched, 44.4 nCPM)
- SMG1: (cell type enhanced, 610.5 nCPM)
- TMEM37: (cell type enhanced, 457.9 nCPM)
- FGF22: (cell type enhanced, 8.4 nCPM)
- CLSTN2: (cell type enhanced, 496.8 nCPM)
- TBX15: (cell type enhanced, 115.6 nCPM)
- ADRA2C: (cell type enhanced, 109.6 nCPM)
- DMD: (cell type enhanced, 7067.3 nCPM)
- PDK4: (cell type enhanced, 3567.7 nCPM)
- IER5L (immediate early response 5 like): (cell type enhanced, 172.0 nCPM)
- ITPRIPL2: (cell type enhanced, 1.4 nCPM)
- TRIM55: (cell type enhanced, 134.6 nCPM)
- PKDCC: (cell type enhanced, 176.2 nCPM)
- TUBA1A: (cell type enhanced, 1712.1 nCPM)
- NEXN: (cell type enhanced, 1332.4 nCPM)
- ADAMTS5: (cell type enhanced, 118.8 nCPM)
- HSPB3: (cell type enriched, 195.8 nCPM)
- LAG3: (cell type enhanced, 69.4 nCPM)
- SMPX: (group enriched, 254.2 nCPM)
- ZNF530: (cell type enhanced, 19.0 nCPM)
- SGCB: (cell type enhanced, 159.1 nCPM)
- ENSG00000285880: (cell type enhanced, 3.1 nCPM)
- IGFN1: (cell type enhanced, 295.0 nCPM)
- FOXL1: (cell type enhanced, 10.7 nCPM)
- RGS16: (cell type enhanced, 270.1 nCPM)
- FBLN2: (cell type enhanced, 263.7 nCPM)
- MYBPC1: (group enriched, 5551.4 nCPM)
- NID1: (cell type enhanced, 478.1 nCPM)
- PENK (proenkephalin): (cell type enhanced, 213.7 nCPM)
- SLC35G1: (cell type enhanced, 57.5 nCPM)
- ADAMTS9: (cell type enhanced, 775.2 nCPM)
- FBLIM1 (filamin binding LIM protein 1): (cell type enhanced, 235.4 nCPM)
- GLB1L2: (cell type enhanced, 46.3 nCPM)
- ARPP21: (cell type enhanced, 318.2 nCPM)
- MSTN: (cell type enhanced, 17.7 nCPM)
- JUNB: (cell type enhanced, 5566.7 nCPM)
- IGKV1D-8: (cell type enhanced, 1.4 nCPM)
- KCNA7: (cell type enhanced, 6.8 nCPM)
- LTBP4: (cell type enhanced, 760.4 nCPM)
- ULK4: (cell type enhanced, 2242.6 nCPM)
- VGLL3: (cell type enhanced, 253.8 nCPM)
- DKK2: (cell type enhanced, 65.3 nCPM)
- COL16A1: (cell type enhanced, 141.4 nCPM)
- IP6K3 (inositol hexakisphosphate kinase 3): (group enriched, 80.2 nCPM)
- DKK1: (cell type enriched, 3375.2 nCPM)
- MYOD1: (group enriched, 10.9 nCPM)
- TATDN2: (cell type enhanced, 4.1 nCPM)
- CLMP: (cell type enhanced, 247.7 nCPM)
- KCNAB3: (cell type enhanced, 28.5 nCPM)
- GLI2: (cell type enhanced, 118.0 nCPM)
- PCDHB15: (cell type enhanced, 9.3 nCPM)
- MSC: (cell type enhanced, 35.9 nCPM)
- GFPT2: (cell type enhanced, 207.8 nCPM)
- MUSK: (cell type enhanced, 386.1 nCPM)
- KANK2: (cell type enhanced, 270.3 nCPM)
- LGALS1: (cell type enhanced, 10329.3 nCPM)
- CHSY3: (cell type enhanced, 758.9 nCPM)
- SRPX: (cell type enhanced, 393.5 nCPM)
- NUDT10: (cell type enhanced, 26.0 nCPM)
- ADAMTS20: (group enriched, 27.2 nCPM)
- ANKRD1: (group enriched, 659.4 nCPM)
- NRN1: (cell type enhanced, 84.3 nCPM)
- AC007325.2: (cell type enhanced, 9.5 nCPM)
- VIM: (cell type enhanced, 5626.0 nCPM)
- CALHM2: (cell type enhanced, 106.1 nCPM)
- MIOS: (cell type enhanced, 310.0 nCPM)
- ANGPTL2: (cell type enhanced, 91.9 nCPM)
- FASTKD5: (group enriched, 4.1 nCPM)
- TMEM35A: (group enriched, 36.7 nCPM)
- TCF21: (cell type enhanced, 241.4 nCPM)
- DCHS1: (cell type enhanced, 19.3 nCPM)
- PCOLCE: (cell type enriched, 2746.3 nCPM)
- GBE1: (cell type enhanced, 1079.5 nCPM)
- STAR: (group enriched, 606.9 nCPM)
- MYH11: (group enriched, 550.0 nCPM)
- CLDN11: (cell type enhanced, 1.8 nCPM)
- CHST2: (cell type enhanced, 67.0 nCPM)
- H3-7: (cell type enhanced, 2.1 nCPM)
- DBN1: (cell type enhanced, 124.1 nCPM)
- CYP11A1: (cell type enhanced, 67.3 nCPM)
- BST2: (cell type enhanced, 1148.5 nCPM)
- MYL1: (cell type enriched, 2818.5 nCPM)
- IFITM3: (cell type enhanced, 3819.7 nCPM)
- SACS: (cell type enhanced, 270.6 nCPM)
- COL5A2: (cell type enhanced, 385.8 nCPM)
- FAP: (group enriched, 155.2 nCPM)
- LRRN4CL (LRRN4 C-terminal like): (cell type enhanced, 29.4 nCPM)
- SYT15B: (cell type enhanced, 1.4 nCPM)
- RAMP2: (group enriched, 207.5 nCPM)
- PCDH18 (protocadherin 18): (cell type enhanced, 65.1 nCPM)
- CAV3: (cell type enhanced, 116.9 nCPM)
- LGALS3BP: (cell type enhanced, 897.4 nCPM)
- CTSK: (group enriched, 333.9 nCPM)
- SHISA6: (cell type enhanced, 224.8 nCPM)
- TGM2: (cell type enhanced, 1215.0 nCPM)
- BEST3: (cell type enhanced, 373.9 nCPM)
- GREB1: (group enriched, 709.0 nCPM)
- LMOD2: (group enriched, 558.8 nCPM)
- KTI12: (cell type enriched, 1.4 nCPM)
- MAOB: (cell type enhanced, 474.1 nCPM)
- TCEAL1: (cell type enhanced, 365.2 nCPM)
- SNAI2: (cell type enhanced, 123.6 nCPM)
- PDE4DIP: (group enriched, 594.2 nCPM)
- POGLUT2: (cell type enhanced, 19.2 nCPM)
- WNT2: (group enriched, 124.6 nCPM)
- OMD: (cell type enhanced, 173.2 nCPM)
- BSG: (cell type enhanced, 1468.2 nCPM)
- COL1A1: (cell type enhanced, 1897.4 nCPM)
- RPL7: (cell type enhanced, 8936.9 nCPM)
- CFD: (group enriched, 2523.6 nCPM)
- SLC29A2: (cell type enhanced, 129.2 nCPM)
- IL15 (interleukin 15): (cell type enhanced, 567.4 nCPM)
- TRDN (triadin): (group enriched, 3855.9 nCPM)
- SLC24A3: (cell type enhanced, 841.5 nCPM)
- COL3A1: (group enriched, 2716.9 nCPM)
- SLC2A8: (cell type enhanced, 166.5 nCPM)
- MYL10: (group enriched, 3.2 nCPM)
- CDIN1: (group enriched, 422.8 nCPM)
- ENTPD2: (cell type enhanced, 98.8 nCPM)
- TMEM276-ZFTRAF1: (cell type enhanced, 1.4 nCPM)
- NISCH: (cell type enhanced, 367.2 nCPM)
- IL21R: (cell type enhanced, 65.3 nCPM)
- FGGY: (cell type enhanced, 806.3 nCPM)
- PTCH1: (group enriched, 686.1 nCPM)
- GREB1L: (cell type enhanced, 693.8 nCPM)
- HIF3A: (cell type enhanced, 346.1 nCPM)
- GBP7: (cell type enhanced, 2.7 nCPM)
- CCDC184: (cell type enhanced, 52.0 nCPM)
- MDK: (cell type enhanced, 1367.8 nCPM)
- GPX7: (cell type enhanced, 63.3 nCPM)
- CNN1: (cell type enhanced, 451.4 nCPM)
- SERPINH1: (cell type enhanced, 560.8 nCPM)
- CCDC8: (cell type enhanced, 56.8 nCPM)
- CCN1: (cell type enhanced, 1900.1 nCPM)
- SYNPO2L: (group enriched, 183.5 nCPM)
- OSR1: (cell type enhanced, 44.9 nCPM)
- STAC3: (group enriched, 303.2 nCPM)
- PRDM6: (cell type enhanced, 39.1 nCPM)
- KIAA1217: (cell type enhanced, 4225.7 nCPM)
- NALF1: (cell type enhanced, 1952.4 nCPM)
- LMOD1: (cell type enhanced, 413.2 nCPM)
- TPM2: (group enriched, 2342.1 nCPM)
- LAMP5 (lysosome associated membrane protein 5): (cell type enhanced, 65.0 nCPM)
- FADS1: (cell type enhanced, 288.2 nCPM)
- REM1 (RRAD and GEM like GTPase 1): (cell type enhanced, 38.0 nCPM)
- EMP3: (cell type enhanced, 698.7 nCPM)
- FKBP5: (cell type enhanced, 3630.2 nCPM)
- TNMD: (cell type enhanced, 11.0 nCPM)
- CACNG1: (group enriched, 118.3 nCPM)
- GJD4: (cell type enhanced, 1.4 nCPM)
- DDIT4L: (cell type enhanced, 96.5 nCPM)
- PCNT: (group enriched, 1000.7 nCPM)
- REV3L: (cell type enhanced, 2273.2 nCPM)
- FBLN5: (group enriched, 856.1 nCPM)
- MT1X: (cell type enhanced, 3033.3 nCPM)
- CDH15: (group enriched, 85.7 nCPM)
- ACTA2: (group enriched, 5619.2 nCPM)
- TRAV17: (group enriched, 1.4 nCPM)
- PLEKHH2: (cell type enhanced, 299.1 nCPM)
- SYNPO2: (cell type enhanced, 1514.6 nCPM)
- FOXL2: (group enriched, 43.1 nCPM)
- MRPL24: (cell type enhanced, 203.2 nCPM)
- CTXN3: (cell type enhanced, 5.4 nCPM)
- PITX2: (cell type enhanced, 93.8 nCPM)
- SCUBE1: (cell type enhanced, 68.1 nCPM)
- NEB: (group enriched, 7044.2 nCPM)
- LBHD2: (cell type enhanced, 5.5 nCPM)
- ANKDD1A: (cell type enhanced, 155.1 nCPM)
- CHRND: (group enriched, 21.8 nCPM)
- SCARF2: (cell type enhanced, 30.5 nCPM)
- KCND1: (cell type enhanced, 3.9 nCPM)
- EPHB1: (cell type enhanced, 247.5 nCPM)
- NR2F1 (nuclear receptor subfamily 2 group F member 1): (cell type enhanced, 289.6 nCPM)
- HAND2: (cell type enhanced, 270.0 nCPM)
- CASQ2 (calsequestrin 2): (cell type enhanced, 779.1 nCPM)
- TMSB4X: (cell type enhanced, 27197.9 nCPM)
- TMEM196: (cell type enhanced, 254.6 nCPM)
- ESR1: (cell type enhanced, 737.2 nCPM)
- HSPA12B: (cell type enhanced, 14.3 nCPM)
- THY1 (Thy-1 cell surface antigen): (cell type enhanced, 487.3 nCPM)
- FLNC: (group enriched, 165.9 nCPM)
- TRIM75: (cell type enhanced, 1.4 nCPM)
- TMEM38B: (group enriched, 213.5 nCPM)
- CLEC4M: (cell type enhanced, 5.4 nCPM)
- P2RY14: (cell type enhanced, 234.0 nCPM)
- CD34: (cell type enhanced, 136.7 nCPM)
- LORICRIN: (cell type enhanced, 4.0 nCPM)
- TNNI2: (cell type enriched, 4847.1 nCPM)
- SERPINF1: (group enriched, 3858.4 nCPM)
- SLITRK4: (cell type enhanced, 32.6 nCPM)
- NRXN2: (cell type enhanced, 64.9 nCPM)
- MYH1 (myosin heavy chain 1): (group enriched, 186.3 nCPM)
- DCDC2C: (group enriched, 112.5 nCPM)
- FZD8: (cell type enhanced, 43.5 nCPM)
- PPIC: (cell type enhanced, 361.0 nCPM)
- ADAMTSL5: (cell type enhanced, 20.4 nCPM)
- DPEP1: (group enriched, 1128.1 nCPM)
- SLC6A7: (cell type enhanced, 21.8 nCPM)
- MYC: (cell type enhanced, 1088.5 nCPM)
- RASL12: (cell type enhanced, 68.6 nCPM)
- AXL: (cell type enhanced, 293.9 nCPM)
- JSRP1: (cell type enhanced, 130.5 nCPM)
- PWWP3B: (cell type enhanced, 292.4 nCPM)
- CKMT2: (cell type enhanced, 163.2 nCPM)
- MMP2 (matrix metallopeptidase 2): (cell type enhanced, 428.9 nCPM)
- SNED1: (cell type enhanced, 962.5 nCPM)
- WFDC1: (cell type enhanced, 271.8 nCPM)
- PROB1: (cell type enhanced, 27.2 nCPM)
- EPYC (epiphycan): (cell type enhanced, 2.3 nCPM)
- PLA2G5: (cell type enhanced, 243.6 nCPM)
- SLC7A6: (cell type enhanced, 738.3 nCPM)
- TSHZ1: (cell type enhanced, 224.3 nCPM)
- SERPING1: (cell type enhanced, 2144.7 nCPM)
- LMCD1: (cell type enhanced, 522.1 nCPM)
- UBE2L6: (cell type enhanced, 253.7 nCPM)
- CACNG6: (group enriched, 28.6 nCPM)
- CFAP61 (cilia and flagella associated protein 61): (group enriched, 477.2 nCPM)
- C1GALT1C1L: (cell type enhanced, 19.3 nCPM)
- ANKRD13B: (cell type enhanced, 1.1 nCPM)
- CHRNA1: (group enriched, 55.7 nCPM)
- MYOZ3: (group enriched, 63.1 nCPM)
- PLCL1 (phospholipase C like 1 (inactive)): (cell type enhanced, 1975.1 nCPM)
- RETREG1: (cell type enhanced, 874.2 nCPM)
- ASCL5: (cell type enhanced, 6.8 nCPM)
- FAM240C: (cell type enhanced, 6.8 nCPM)
- SERPINE2: (cell type enhanced, 446.4 nCPM)
- COL28A1: (cell type enhanced, 284.2 nCPM)
- ADAMTS15: (cell type enhanced, 49.3 nCPM)
- KCNK6: (cell type enhanced, 254.3 nCPM)
- TMEM119: (cell type enhanced, 27.8 nCPM)
- PDPN: (cell type enhanced, 204.4 nCPM)
- ADAMTS8: (cell type enhanced, 37.3 nCPM)
- KLF15: (cell type enhanced, 65.3 nCPM)
- VWC2: (group enriched, 134.0 nCPM)
- RAB3A: (cell type enhanced, 48.3 nCPM)
- NNAT: (cell type enhanced, 163.2 nCPM)
- MYOZ1: (group enriched, 690.7 nCPM)
- FBXO32: (cell type enhanced, 1537.7 nCPM)
- ACSM3: (group enriched, 976.6 nCPM)
- CSDC2: (cell type enhanced, 148.4 nCPM)
- QRFPR (pyroglutamylated RFamide peptide receptor): (cell type enhanced, 12.2 nCPM)
- CSPG4: (cell type enhanced, 78.9 nCPM)
- CDC37L1: (cell type enhanced, 262.4 nCPM)
- FITM1: (cell type enhanced, 1.4 nCPM)
- SDK1 (sidekick cell adhesion molecule 1): (cell type enhanced, 2278.2 nCPM)
- HSPB7: (group enriched, 581.9 nCPM)
- MOXD1: (cell type enhanced, 132.8 nCPM)
- DNAH11: (cell type enhanced, 688.0 nCPM)
- ARHGAP36: (group enriched, 68.0 nCPM)
- MYOG (myogenin): (group enriched, 53.0 nCPM)
- TECTA: (cell type enhanced, 25.8 nCPM)
- AC009403.2: (cell type enhanced, 8.2 nCPM)
- NRAP: (group enriched, 425.6 nCPM)
- ADARB1: (cell type enhanced, 354.9 nCPM)
- ABCD1: (cell type enhanced, 42.1 nCPM)
- COPZ2: (cell type enhanced, 77.0 nCPM)
- NPR1: (cell type enhanced, 49.2 nCPM)
- HIC1: (cell type enhanced, 52.1 nCPM)
